# KRT75

Organism: Homo sapiens
Source: Harmonizome dataset Pathway Commons Protein-Protein Interactions
Set type: interacting protein
Association: protein-protein associations from low-throughput or high-throughput protein-protein interaction data
Measurement: association by data aggregation

keratin 75, type II. This gene is a member of the type II keratin family clustered on the long arm of chromosome 12. Type I and type II keratins heteropolymerize to form intermediate-sized filaments in the cytoplasm of epithelial cells. This gene is expressed in the companion layer, upper germinative matrix region of the hair follicle, and medulla of the hair shaft. The encoded protein plays an essential role in hair and nail formation. Variations in this gene have been associated with the hair disorders pseudofolliculitis barbae (PFB) and loose anagen hair syndrome (LAHS). [provided by RefSeq, Oct 2008] (NCBI Entrez Gene Database, 9119)

Genes (794):
AAK1 AAMP ACACA ACADM ACAT1 ACOX1 ACTA2 ACTB ACTBL2 ACTN1 AGL AGO1 AGO2 AGO3 AHCY AHNAK AHSA1 AIFM1 ALB ALDH1B1 ALDH2 ALDH3A2 ALDH9A1 ALDOC ALYREF
AMPD1 ANAPC1 ANK2 ANKFY1 ANXA1 ANXA2 ANXA4 ANXA7 APOBEC3B ARF1 ARG1 ATG16L1 ATG3 ATG4A ATG4B ATG7 ATP1A1 ATP1A2 ATP5F1A ATP5F1B ATP5F1C ATP5MG ATP5PO ATP6V1G2 AZGP1
BAG4 BCAS2 BCKDHA BCL2L2-PABPN1 BEND5 BRIX1 BUB3 C18orf32 C1QBP C8orf33 CAD CALML5 CALR CAND1 CANX CAPZB CARM1 CAT CBR3 CBS CCT2 CCT3 CCT4 CCT5 CCT6A
CCT7 CCT8 CDC5L CDK4 CDSN CFL1 CHD4 CHTOP CIRBP CIZ1 CKAP4 CKB CLIC1 CLINT1 CLTC CLTCL1 CNN3 COA6 COPB1 COPS5 COPS6 CORO1C COXFA4 CPAP CPSF1
CPSF6 CRKL CSNK2A1 CSNK2A2 CSTA CSTB CTPS1 CTSA CTSD CUL1 CUL2 CUL3 CUL4A CUL4B CUL5 CUL9 CYP2C8 CYP4Z2P DAP3 DARS1 DAZAP1 DCD DCUN1D1 DDB1 DDOST
DDX1 DDX17 DDX20 DDX21 DDX24 DDX27 DDX3X DDX41 DDX5 DENND3 DGAT2L7P DHX15 DHX30 DHX36 DHX57 DHX8 DHX9 DKC1 DLAT DLD DLST DNAAF4 DNAJA1 DNAJA2 DNAJB1
DNAJC10 DNAJC7 DOCK7 DOK1 DOK7 DPF2 DSC2 DSG1 DSG4 DSP DUT DYNC1H1 DYNC1LI1 EBNA1BP2 ECH1 EEF1A1 EEF1A2 EEF1B2 EEF1D EEF1G EEF2 EFTUD2 EIF2AK2 EIF4A1 EIF4A3
EIF5A EIF5A2 EIF6 ELAVL1 ENO1 ENO2 EPDR1 EPPK1 EPRS1 EPS15 ERH EWSR1 EXOSC1 EXOSC10 EXOSC2 EXOSC3 EXOSC4 EXOSC9 EZR F7 F8 FAM91A1 FASN FAU FBL
FLCN FLG FLG2 FLNA FLNB FLNC FNIP1 FOXK1 FOXK2 FTO FTSJ3 FUS FYCO1 G3BP1 G3BP2 GABARAP GABARAPL1 GABARAPL2 GAPDH GAR1 GARS1 GART GFAP GGH GLA
GLO1 GM2A GMDS GMPPA GMPS GNL3 GPC4 GPC6 GPI GRB2 GRSF1 GRWD1 GSN GSTP1 GTF2I GTF3C3 GTPBP4 GUCY2F GYG1 GYS1 H1-0 H1-10 H1-2 H2AC4 H2AZ2
H2BC13 H2BC21 H4C6 HACD3 HADHA HADHB HAT1 HERC2 HLA-B HNRNPA0 HNRNPA1 HNRNPA2B1 HNRNPA3 HNRNPAB HNRNPC HNRNPCL1 HNRNPD HNRNPDL HNRNPF HNRNPH1 HNRNPH2 HNRNPH3 HNRNPK HNRNPL HNRNPM
HNRNPR HNRNPU HNRNPUL1 HNRNPUL2 HP1BP3 HPRT1 HSD17B10 HSD17B4 HSDL2 HSP90AA1 HSP90AA2P HSP90AB1 HSP90AB2P HSP90B1 HSPA1B HSPA1L HSPA4 HSPA4L HSPA5 HSPA6 HSPA7 HSPA8 HSPA9 HSPB1 HSPD1
HSPE1 HSPH1 HUWE1 HYOU1 IARS1 IGF2BP1 IGF2BP2 IGF2BP3 IGHG2 IGHM IGKV1-5 ILF2 ILF3 IMPDH2 IPO5 IQCB1 IQGAP2 IQSEC1 IRGQ IRS4 JUP KARS1 KBTBD6 KCNH2 KEAP1
KHDRBS1 KHSRP KLHL12 KPNA2 KRT1 KRT10 KRT13 KRT14 KRT16 KRT17 KRT2 KRT24 KRT27 KRT3 KRT31 KRT33B KRT35 KRT4 KRT5 KRT6A KRT6B KRT6C KRT71 KRT76 KRT77
KRT78 KRT80 KRT82 KRT85 KRT9 KYAT3 LANCL1 LARP1 LDHA LETM2 LGALS3BP LGALS7B LGMN LGR4 LIN7A LLGL1 LMNA LRRC15 LRRC47 LSM2 LTV1 LUC7L2 LYAR MAP1A MAP1B
MAP1LC3A MAP1LC3B MAP1S MAP4 MAP7D1 MARS1 MAT2A MATR3 MCCC2 MCM3 MCM5 MDH2 MIF MMP2 MOV10 MPP2 MRPS11 MRPS14 MRPS22 MSH6 MTAP MTHFD1 MTHFD1L MTPN MTREX
MYBBP1A MYCBP2 MYH9 MYL6 MYO1B NACA NAP1L1 NAP1L4 NBR1 NCBP1 NCOA5 NCOA7 NEDD4 NEDD8 NEK1 NEK9 NFKB1 NIF3L1 NIP7 NIPSNAP1 NIPSNAP2 NKRF NME1 NOC3L NOM1
NONO NOP2 NPM1 NSMAF NUCLEOLIN NUDT1 NUDT16L1 NUDT21 NUP210 NUP214 NUP88 NXF1 OAT P4HB PABPC1 PABPC4 PABPN1 PACS1 PAICS PAIP2 PCBD1 PCBP1 PCBP2 PCMT1 PCNA
PDCD6 PDCD6IP PDHB PDIA3 PDIA6 PDXK PEBP1 PEF1 PFN1 PFN2 PGAM2 PGK1 PHB1 PHB2 PHGDH PIP PKM PKP1 PLEC PLOD1 PLOD3 PLRG1 PLS3 POF1B POFUT2
POLR1A POLR2A POLR2E PPA1 PPIA PPP1CC PPP2CA PPP2R1A PPP2R2B PPP3CB PRDX1 PRDX2 PRDX3 PRDX4 PRDX6 PRH2 PRKAA1 PRKAG1 PRKAR2A PRKCI PRKCZ PRKDC PRMT1 PRMT5 PRPF19
PRPF38B PRPF39 PRPF6 PRPF8 PRPH PRRC2C PSMA6 PSMB1 PSMB2 PSMB5 PSMC3 PSMC4 PSME3 PSPC1 PTBP1 PUF60 PURA PWP1 PYGL QPCT RAB11FIP5 RAB15 RAB1A RAB33B RAB39A
RAB3GAP2 RAB7A RAE1 RANBP2 RANBP6 RASSF1 RASSF5 RBBP4 RBBP6 RBM12B RBM14 RBM15 RBM15B RBM22 RBM28 RBM3 RBM34 RBM39 RBM4B RBMX RBMXL2 RCBTB1 RCC2 RCN2 RDX
RFC1 RFC2 RFC4 RFC5 RNMT RNPS1 RO60 RPF2 RPL10 RPL10A RPL10L RPL11 RPL12 RPL13 RPL13A RPL14 RPL15 RPL18 RPL18A RPL19 RPL21 RPL22 RPL23 RPL23A RPL24
RPL26L1 RPL27 RPL28 RPL3 RPL30 RPL31 RPL34 RPL35A RPL36 RPL37A RPL38 RPL4 RPL5 RPL6 RPL7 RPL7A RPL7L1 RPL8 RPLP0 RPLP1 RPLP2 RPN1 RPS10 RPS11 RPS13
RPS14 RPS15A RPS16 RPS17 RPS18 RPS19 RPS2 RPS20 RPS23 RPS24 RPS25 RPS3 RPS4X RPS5 RPS6 RPS7 RPS8 RPS9 RPTN RRP1 RRS1 RSL1D1 RTCB RTRAF RUVBL1
RUVBL2 S100A11 S100A16 S100A8 S100A9 SAFB SAFB2 SAMHD1 SDHA SDHB SEC23A SEC23B SEC24A SEC24B SEC24C SEC61A1 SERBP1 SERPINB13 SERPINB2 SERPINB3 SERPINB4 SERPINH1 SET SF3A1 SF3B1
SF3B3 SF3B4 SFN SFPQ SHMT1 SLC16A1 SLC25A13 SLC25A3 SLC25A5 SLC25A6 SLK SMARCA4 SMARCB1 SMARCC1 SMARCC2 SMC1A SNRNP200 SNRNP27 SNRNP70 SNRPA SNRPB SNRPC SNRPD1 SNRPD2 SNRPD3
SNRPE SNRPF SNRPG SPTAN1 SPTBN1 SQSTM1 SRP14 SRP9 SRPX SRRM2 SRRT SRSF1 SRSF10 SRSF11 SRSF2 SRSF3 SRSF4 SRSF5 SRSF7 SRSF9 SSB SSBP1 SSR4 STBD1 STIP1
STK3 STK4 STRAP STRBP SUPT16H SYNCRIP TAF15 TAGLN2 TARDBP TBC1D15 TBC1D2B TCP1 TECR TEFM TENM3 TEX10 TF TFG TGM1 TGM3 THOC6 TIA1 TIAL1 TIMM50 TMC1
TMED10 TMEM160 TNRC6B TOP1 TPI1 TPR TRA2A TRAP1 TRIM21 TRIM28 TRIM41 TRIM45 TSLIG3A TSR1 TSR2 TTBK2 TTN TUBA1C TUBA3C TUBA4A TUBB TUBB1 TUBB2A TUBB4B TUFM
TUT4 TXN U2AF1 U2AF2 U2SURP UBA5 UBA52 UBC UBE2L3 UNC80 VDAC2 VIM VSIG8 VTN WBP2 WDFY3 WDR11 WDR45B WDR48 WDR5 WDR62 WDR77 WWOX XPNPEP3 XRCC5
XRCC6 XRN2 YAE1 YBX1 YBX3 YLPM1 YTHDC2 YTHDF2 YWHAB YWHAE YWHAQ YWHAZ ZC3H4 ZC3HAV1L ZCCHC8 ZNF207 ZNF326 ZNF510 ZNF638

Link: http://www.ncbi.nlm.nih.gov/gene/9119
